Gene list: ngt
Species: Homo sapiens
Database: Harmonizome dataset GeneRIF Biological Term Annotations
Set type: biological term
Association: gene-biological term associations from literature-supported statements describing functions of genes
Measurement: association by literature curation

Genes (8):
AHSG APOA1 APOB IGFBP1 NAMPT SERPINA12 SLC35A2 SLC35A3
